# Etomidate

Organism: Homo sapiens
Source: DSigDB
Evidence: text mining of abstracts

Genes named with it (5):
- ARSA (arylsulfatase A): PMID 21056806, 20501391, 24252986, 24497858, 22137512, 21632605
- BAG3 (BAG cochaperone 3): PMID 20452883, 24252986, 23166149, 24621826, 21362271
- CPB1 (carboxypeptidase B1): PMID 22788843, 20352599, 21458468, 19900470, 19900470, 23685396
- POMC (proopiomelanocortin): PMID 23363638, 22341724, 24508204, 22080238, 22777514, 22967694
- SLC6A3 (solute carrier family 6 member 3): PMID 21111751, 21146551, 22104494, 22531336, 22704937, 22052498
